Organism: Homo sapiens
Source: Alliance of Genome Resources disease annotations
Evidence codes: IAGP association of genotype and phenotype

Associated genes (1):
- POLA1 (DNA polymerase alpha 1, catalytic subunit): implicated, IAGP

Disease: Van Esch-O'Driscoll syndrome
A syndromic X-linked intellectual disability characterized by variable degrees of intellectual disability, moderate to severe short stature, microcephaly, hypogonadism, and variable congenital malformations that has material basis in hemizygous mutation in the POLA1 gene on chromosome Xp22.1-p21.3.
Identifier: DOID:0111840
Synonyms: MENTAL RETARDATION, X-LINKED, SYNDROMIC, VAN ESCH-O'DRISCOLL TYPE; MRXSVEOD; VEODS; X-LINKED INTELLECTUAL DISABILITY, VAN ESCH TYPE
Parent terms: is a syndromic X-linked intellectual disability; is a X-linked recessive disease
